GO term: cardiac muscle thin filament assembly
Species: Bos taurus
Database: Gene Ontology annotations
Description: The aggregation, arrangement and bonding together of proteins to form the actin-based thin filaments of myofibrils in cardiac muscle.
Identifier: GO:0071691
Parent terms: is a actin filament organization; part of cardiac myofibril assembly
Aspect: biological process
Evidence codes: IBA biological aspect of ancestor; IEA electronic annotation; ISS sequence or structural similarity

Genes annotated directly (1):
- NEBL (nebulette): involved in, ISS; IBA; IEA
